# GABARAPL2

Organism: Homo sapiens
Source: miEAA, NPInter mature

microRNAs (88):
hsa-miR-4297, hsa-miR-15a-3p, hsa-miR-381-3p, hsa-miR-141-3p, hsa-miR-539-5p, hsa-miR-520d-3p, hsa-miR-1271-3p, hsa-miR-16-2-3p, hsa-miR-4325, hsa-miR-548e-3p, hsa-miR-338-3p, hsa-miR-935, hsa-miR-328-3p, hsa-miR-7-2-3p, hsa-miR-3148, hsa-miR-1323, hsa-miR-3130-3p, hsa-miR-641, hsa-miR-3133, hsa-miR-323b-3p, hsa-miR-888-3p, hsa-miR-188-3p, hsa-miR-371a-3p, hsa-miR-499a-3p, hsa-miR-195-3p,
hsa-miR-494-3p, hsa-miR-149-3p, hsa-miR-373-3p, hsa-miR-633, hsa-miR-554, hsa-miR-21-3p, hsa-miR-1226-3p, hsa-miR-200a-3p, hsa-miR-502-3p, hsa-miR-1197, hsa-miR-664a-3p, hsa-miR-105-3p, hsa-miR-656-3p, hsa-miR-374a-3p, hsa-miR-500a-3p, hsa-miR-297, hsa-miR-575, hsa-miR-548c-3p, hsa-miR-548f-3p, hsa-miR-4263, hsa-miR-92b-3p, hsa-miR-34c-5p, hsa-miR-647, hsa-miR-138-2-3p, hsa-miR-1252-5p,
hsa-miR-1224-3p, hsa-miR-449c-3p, hsa-miR-548a-3p, hsa-miR-2117, hsa-miR-762, hsa-miR-4273, hsa-miR-300, hsa-miR-145-3p, hsa-miR-892b, hsa-miR-502-5p, hsa-miR-4255, hsa-miR-2115-3p, hsa-miR-182-3p, hsa-miR-548t-5p, hsa-miR-34a-3p, hsa-miR-4261, hsa-miR-3065-3p, hsa-miR-96-5p, hsa-miR-3161, hsa-miR-605-5p, hsa-miR-675-3p, hsa-miR-616-3p, hsa-miR-501-3p, hsa-miR-548x-3p, hsa-miR-548d-3p,
hsa-miR-513b-5p, hsa-miR-548o-3p, hsa-miR-7-1-3p, hsa-miR-3145-3p, hsa-miR-449b-3p, hsa-miR-524-3p, hsa-miR-3163, hsa-miR-618, hsa-miR-186-3p, hsa-miR-3149, hsa-miR-5195-3p, hsa-miR-32-3p, hsa-miR-449a
